Organism: Drosophila melanogaster
Source: Gene Ontology annotations
Aspect: biological process
Evidence codes: IBA biological aspect of ancestor; IDA direct assay; IEA electronic annotation; IMP mutant phenotype; ISS sequence or structural similarity

Genes annotated directly (6):
- Ssu72 (Ssu72 CTD phosphatase): involved in, IBA
- Setx (Senataxin): involved in, IDA PMID:41167190; IBA
- Pcf11 (Pcf11 cleavage and polyadenylation factor subunit): involved in, IEA
- PNUTS (Phosphatase 1 nuclear targeting subunit): involved in, IMP PMID:40015272
- Rat1 (Rat1 5'-3' exoribonuclease): involved in, ISS
- Polr2A (RNA polymerase II subunit A): involved in, IBA

GO term: termination of RNA polymerase II transcription
A transcription termination process that completes the production of a primary RNA polymerase II transcript.
Identifier: GO:0006369
Synonyms: RNA 3'-end formation by RNA polymerase II; RNA polymerase II transcription termination; transcription termination from Pol II promoter; transcription termination from RNA polymerase II promoter
Parent terms: is a DNA-templated transcription termination; part of transcription by RNA polymerase II
Child terms with annotated genes: termination of RNA polymerase II transcription, poly(A)-coupled (1)
